Organism: Arabidopsis thaliana
Source: Gene Ontology annotations
Aspect: biological process
Evidence codes: IBA biological aspect of ancestor; IEA electronic annotation; IGI genetic interaction; IMP mutant phenotype

Genes annotated directly (5):
- AT5G35580 (Protein kinase superfamily protein): involved in, IMP PMID:26432875
- PUB13 (plant U-box 13): acts upstream of or within, IGI with PUB12 PMID:29182677 | involved in, IBA; IEA
- PUB15 (Plant U-Box 15): involved in, IEA
- PUB12 (armadillo/beta-catenin repeat protein): acts upstream of or within, IGI with PUB13 PMID:29182677 | involved in, IBA; IEA
- AT2G33550 (Homeodomain-like superfamily protein): involved in, IMP PMID:25770109

Further genes annotated to more specific terms (24):
- AGF2 (AT-hook protein of GA feedback 2)
- AHL19 (AT-hook motif nuclear-localized protein 19)
- AHL20 (AT-hook motif nuclear-localized protein 20)
- AT1G64460 (phosphatidylinositol 4-kinase gamma-like protein)
- AT1G67950 (RNA-binding (RRM/RBD/RNP motifs) family protein)
- AT3G21650 (Protein phosphatase 2A regulatory B subunit family protein)
- AT4G17720 (RNA-binding (RRM/RBD/RNP motifs) family protein)
- BEE2 (BR enhanced expression 2)
- BPA1 (binding partner of acd11 1)
- CIB1 (cryptochrome-interacting basic-helix-loop-helix 1)
- CLC-D (chloride channel D)
- ESC (Putative AT-hook DNA-binding family protein)
- FZL (FZO-like protein)
- GILP (GSH-induced LITAF domain protein)
- GRL (transcription activator)
- HBI1 (basic helix-loop-helix (bHLH) DNA-binding superfamily protein)
- LIF2 (RNA-binding (RRM/RBD/RNP motifs) family protein)
- MKP2 (MAPK phosphatase 2)
- PAPS1 (poly(A) polymerase 1)
- RAP2.7 (uncharacterized protein)
- RIN13 (RPM1 interacting protein 13)
- RIN4 (RPM1 interacting protein 4)
- SCD1 (stomatal cytokinesis defective / SCD1 protein (SCD1))
- TOE2 (target of early activation tagged (EAT) 2)

GO term: negative regulation of immune response
Any process that stops, prevents, or reduces the frequency, rate or extent of the immune response, the immunological reaction of an organism to an immunogenic stimulus.
Identifier: GO:0050777
Synonyms: down regulation of immune response; down-regulation of immune response; downregulation of immune response
Parent terms: is a negative regulation of immune system process; is a negative regulation of response to stimulus; is a regulation of immune response
Regulates: negatively regulates immune response
Child terms with annotated genes: negative regulation of innate immune response (24)
